Organism: Drosophila melanogaster
Source: Alliance of Genome Resources curated wild-type expression

Genes expressed here (2):
- lz (lozenge): (third instar larval stage, in situ reporter) PMID:27747375
- sina (seven in absentia): (third instar larval stage, immunohistochemistry) PMID:2146028

Structure: five-cell ommatidial precursor cluster
Ommatidial precursor cluster composed of five photoreceptor precursor cells; R8, R2, R5, R3 and R4. This precursor cluster is formed when the mystery cells leave the cluster to rejoin the surrounding, unpatterned epithelium. The nuclei of the remaining cells rise apically whereas the nuclei of the surrounding cells descend.
Identifier: FBbt:00001771
Synonyms: five-cell ommatidial precursor
Parent terms: is a ommatidial precursor cluster
